Organism: Homo sapiens
Source: ChEA3 tissue library, upper GI
Content: genes co-expressed with the factor in samples of this tissue

Co-expressed genes (300):
TUBBP9, MTRF1LP1, CHCHD2P3, RP11-348H3.2, RPL5P7, MTND1P15, RP1-140K8.2, RP11-366M4.17, ZNRF2P2, RP11-15B17.2, RP11-1029F8.1, KCNA5, ZFP1, TPTE2P1, ZSCAN9, RPL21P112, RPS2P35, MTND2P32, CH17-431G21.1, AMD1P3, RPL23AP93, TTC31, HCFC2, REV1, RP11-119F7.3,
CCT4P2, RP11-315D16.2, RPL23AP16, SEC31B, MTCL1, ZNF603P, AC104451.2, AC129778.2, CHCHD2P9, JAK1, BDNF, CDC23, HLA-DQB2, RPA2, AC111200.2, RP11-507K12.1, KLF11, EEF1AKMT3, HSDL2, EZH1, TCF12, TSC1, HNRNPA1P6, EEF1A1P12, CACHD1,
C1orf115, PPM1B, NDUFS1, SLC35D2, ITPK1, LGR4, GSK3B, MBNL1, RP11-576C12.1, ROBO2, ERLEC1, DMXL1, SNX19, BRD1, CPED1, CEP85, RPS4XP19, C9orf40, TNFRSF1A, DNMBP, ATP2B4, RPL3P6, RP11-686D22.7, ZNF41, RBPMS2,
RASA1, CDK6, MAML1, TATDN2, CLEC2B, H4C8, RPL18P11, NUP88, DNM1, PANK2, MSL3, CH17-296N19.1, B9D1, COQ5, ADAM28, RP11-572P18.1, TAMALIN, STON1, MTND6P3, GPR63, LIFR, HMGN1P10, CYB5D2, MAP2K5, ANO6,
SPINK13, HPS3, ACSS1, PCDHGB8P, VPS54, RARS1, MFGE8, MKNK1, DENND1C, RP11-48B14.1, ADAM9, LYST, TSPAN16, ZNF532, DCN, A2M, UBE2Q1, RP11-458I7.1, ZMAT4, CUL3, NPIPB6, HNRNPUL2-BSCL2, TP53BP2, RPS23P2, FAM151B,
PPP1R16B, RPL21P123, ARFGEF2, TNS3, TRMT61B, SEC24C, VPS13D, HDAC7, CMTM6, L3MBTL4, BIRC6, HIPK3, GLUL, BCL2L11, PPP1R12B, APOL2, SMURF1, GLIS2, CSRP1, AREL1, ANKRD27, SPOP, RPL21P18, HTT, RPL34P27,
CPA3, RCBTB1, UBR4, CEP120, H3C6, SUCLG2P2, ACADVL, PI4KB, MAP3K2, PIK3CA, AP000347.4, COBL, IL33, CHD9, MRPL10, GPD1L, RPL21P7, CREB3L4, H1-3, TAPBPL, ANKRD40, C7, RPL7AP66, DDX17, CCNYL2,
CEP63, FANCI, SP3, CSNK1G3, PSMC3IP, PAPSS1, ADAM19, RPL18AP7, PTPN1, TSTD2, MSL2, HSD11B2, TASOR2, ARRDC4, ATXN1, APP, SELENOP, NOTCH1, AHNAK, GGA3, GGNBP1, ZNF525, PEA15, GPR174, SPTLC2,
RALGAPA2, IMPA2, AOC3, SPTBN1, FEM1B, RASIP1, RETSAT, NPHS1, IL6ST, ACER2, ABLIM1, SLMAP, CYBRD1, RBM12B, SMG1, PHF12, RP11-258C19.4, MUC5AC, LRP1, DYDC1, HECTD1, EFCAB14, ITGAV, RP11-134K1.2, LCOR,
WDR26, LRRC37A7P, GFPT1, DNAJC3, MACF1, TFPT, EHBP1L1, GIMAP6, GSN, RPL34P26, MTOR, LAMC1, EML3, CNN1, PRIMPOL, AP004289.2, ZFYVE9, ATRN, UBR5, AC087650.1, CRELD1, PLS1, ARHGEF11, SRF, COL12A1,
TNKS, SEC23IP, ZNF708, IGLV3-27, SENP1, BPIFB1, RNF169, RPP40, VPS13A, OBSCN, TXNDC5, PICALM, SRSF1, GBP2, HUWE1, COPG1, OBSL1, TNC, PTGS1, NFE2L1, LAMA2, PRUNE2, MMP24, IGKV2-24, ANKRD39,
CSDE1, FAM168B, AC013264.1, RAP2A, RNF213, CLIC4, NFKB2, OPA1, QSOX1, ATP11B, MAT2A, TJP1, ZNF189, HLA-E, VPS13C, C3, WDR73, SMG1P3, PRKD3, USP9X, CTB-78O21.1, PDE3A, PLCG2, HERC1, NR1H3

Transcription factor: NR1D2 (nuclear receptor subfamily 1 group D member 2)
